Organism: Homo sapiens
Source: UniBind robust binding sites (part 8 of 8)
Method: ChIP-seq peaks with a well-placed motif match, within 1000 bases of a transcription start site; from most of the collection's experiments

Genes with a site, most supported first, continued:
TOGARAM2, PCARE, ALK, LBH, CAPN13, CAPN14, XDH, NLRC4, ENSG00000228262, ARL14EPP1, QPCT, PIRAT1, ENSG00000213594, ENSG00000227028, RNU4-63P, LINC01913, ENSG00000286796, ZFP36L2, LINC01126, AC010883.1, PLEKHH2, ABCG5, ABCG8, AC093702.1, AC009236.2,
LINC01820, LINC02583, LOC124906002, ENSG00000284608, TMEM247, RN7SKP119, GTF2A1L, CHAC2, PAPOLG, RPL21P33, LOC100422418, CCT4, ENSG00000242735, LINC02579, ENSG00000288986, LINC02245, RN7SL211P, RN7SL635P, VTRNA2-2P, ENSG00000214533, ENSG00000280257, LINC01873, ENSG00000226819, LINC01888, LINC01890,
RNA5SP96, AC016700.3, TIA1, ENSG00000235035, ADD2, CD207, ATP6V1B1, DYSF, ENSG00000289327, EMX1, EGR4, NAT8, AC073263.1, AC005041.3, LINC01291, TACR1-AS1, LRRTM4-AS1, ENSG00000200890, ENSG00000186854, LINC01964, TCF7L1, TCF7L1-IT1, RNU6-674P, TMEM150A, RNF103-CHMP3,
AC092651.3, ENSG00000288734, IGKC, LSP1P4, ENSG00000291142, ENSG00000232594, KCNIP3, AC021188.1, C2orf92, RNU7-96P, AC018690.1, REV1, AFF3, LOC105373508, RNF149, MIR5696, IL18RAP, ENSG00000277527, AC011593.1, ENSG00000228968, LOC124900520, AC012360.2, ENSG00000235319, AC108058.1, AC108868.1,
SULT1C3, SULT1C2, SH3RF3, ENSG00000259863, BCL2L11, RPL34P8, RN7SL297P, ENSG00000278962, AC012442.2, IL1RN, AC016745.2, LINC02936, AC104653.2, AC110769.1, AC012363.1, LINC01101, AC073257.1, TSN, CNTNAP5, CNTNAP5-DT, AC023347.1, ENSG00000290113, BIN1, AC110926.2, MIR4783,
MYO7B, LIMS2, AC012306.2, HS6ST1, POTEF, MED15P9, SMPD4, MZT2B, SMIM39, RAB6D, AC073869.5, SMPD4BP, MZT2A, LYPD1, NCKAP5, RN7SKP141, THSD7B, KYNU, ARHGAP15, ENSG00000231758, TEX41, AC023128.1, ENSG00000235352, AC096666.1, AC079163.1,
ENSG00000228236, LINC01931, ENSG00000283228, AC079790.1, KCNJ3, AC061961.1, AC074099.1, AC019186.1, RNU6-436P, AC091488.1, UPP2-IT1, CD302, AC009961.4, LY75, LY75-CD302, ITGB6, AC008063.2, XIRP2, B3GALT1-AS1, STK39, DHRS9, LRP2, KLHL41, LOC124900531, SP5,
AC007405.4, ENSG00000228507, ENSG00000230104, RNU6-1290P, HOXD11, HOXD9, ENSG00000237380, HAGLR, NRAL, LINC01116, LINC01117, AC092162.2, OSBPL6, ENSG00000279598, CCDC141, SESTD1, ZNF385B, MIR1258, CERKL, ZNF804A, LOC105373780, ENSG00000237877, ZSWIM2, LOC729141, MIR3606,
SLC40A1, ASNSD1, ASDURF, ENSG00000286165, CAVIN2, ENSG00000235218, RNU6-169P, SLC39A10, CCDC150, ENSG00000282836, ENSG00000230482, AOX1, CFLAR-AS1, TMEM237, AC007279.2, MPP4, CDK15, ENSG00000289026, ENSG00000289490, AC080075.1, AC009498.1, NRP2, INO80D, CMKLR2, ENSG00000237892,
AC007879.2, ENSG00000229647, LINC01802, LOC105373854, ERBB4, SPAG16, ENSG00000196096, ENSG00000237525, LINC01614, ENSG00000216721, LINC01280, ENSG00000233143, MIR6809, GPBAR1, VIL1, CYP27A1, FEV, CFAP65-AS1, DNAJB2, DES, PAX3, CCDC140, GAPDHP49, MOGAT1, FAM124B,
NYAP2, ENSG00000289265, LOC124900533, COL4A4, SCYGR1, SLC19A3, RNA5SP121, ENSG00000229172, LINC01807, ENSG00000290097, ENSG00000235993, ENSG00000279964, ENSG00000230385, ENSG00000235013, PSMD1, MIR1244-1, ENSG00000260622, SNORC, ENSG00000242366, UGT1A10, LOC101927896, ACKR3, RNU6-1051P, AC112721.2, RAMP1,
LINC02610, AC012485.1, AC012485.2, ENSG00000202099, MIR4441, ENSG00000286307, MIR149, GPC1-AS1, UICLM, AC093585.1, ANO7, PDCD1, ENSG00000237940, TBC1D20, ENSG00000274269, C20orf202, SIRPB1, ENSG00000260861, LOC100289473, CPXM1, OXT, UBOX5-AS1, LZTS3, SPEF1, AL356414.1,
LINC01433, RPS4XP2, PRNT, AL121890.3, CDS2, AL354824.1, AL161938.1, AL050320.1, PCSK2, AL359511.3, AL035045.1, SNORD17, ENSG00000218902, RNU7-137P, SLC24A3, ENSG00000287430, ENSG00000232675, AL049648.1, RNA5SP477, RPS15AP1, NKX2-2, ENSG00000289590, ENSG00000289431, LOC284788, LINC00261,
CD93, LINC00656, LINC01431, AL049594.1, VSX1, ENSG00000279322, NANP, ZNF337-AS1, LOC107985433, RNA5SP528, RNU6-384P, AL110115.2, DUSP15, RNA5SP481, ENSG00000286311, BPIFB4, C20orf144, E2F1, MAP1LC3A, TP53INP2, NCOA6, MMP24, ENSG00000230155, ENSG00000232406, TGIF2-RAB5IF,
SLA2, SAMHD1, AL034422.1, RN7SL237P, BPI, AL359555.1, ARHGAP40, SLC32A1, PPP1R16B, MAFB, RNU2-52P, ZHX3, ENSG00000237555, JPH2, HNF4A-AS1, ENSG00000226243, KCNS1, SDC4, SLC12A5, ENSG00000215452, SLC2A10, EYA2-AS1, GAPDHP54, AL031666.3, LOC101927377,
ENSG00000289329, RNU6-563P, AL357558.3, AL121888.2, AL137078.2, SNAP23P1, RN7SL672P, MIR3194, SALL4, LINC01524, TSHZ2, ENSG00000287886, ENSG00000241721, MIMS2, TFAP2C, LOC105372686, BMP7, LOC112268270, ZBP1, APCDD1L, APCDD1L-DT, ENSG00000225806, CTSZ, AL389889.2, PHACTR3,
LOC105372703, TAF4, LOC105372705, AL354836.1, RBBP8NL, ENSG00000277496, SLCO4A1-AS1, OGFR-AS1, COL9A3, ENSG00000236527, ENSG00000272259, ENSG00000225978, HAR1B, ENSG00000274915, TNFRSF6B, AL121845.4, ENSG00000273047, ENSG00000229299, ENSG00000231208, ZBTB46, ZNF512B, AL355803.1, LOC102724594, LOC102724652, ABCC13,
HSPA13, SAMSN1-AS1, ASMER1, CHODL, MIR548XHG, ENSG00000233236, FDPSP6, ENSG00000226043, AP001442.1, APP, APP-DT, CYYR1-AS1, ADAMTS5, LINC00307, KRTAP13-2, AP000255.1, MIS18A, MRAP, ENSG00000229007, DONSON, CLIC6, ENSG00000234008, LINC01436, CLDN14, SIM2,
TTC3, PIGP, DSCR9, KCNJ6, DSCR4, DSCR8, LOC101928398, ENSG00000227406, B3GALT5, B3GALT5-AS1, AP006748.1, PCSEAT, MIR6814, UBASH3A, LINC01671, AP001628.2, AP001046.1, LINC01679, MIR6070, HSF2BP, RRP1B, AP001053.1, TMEM97P1, RRP1, PWP2,
LOC124905068, ENSG00000228709, TSPEAR-AS1, ENSG00000182912, ENSG00000289144, ITGB2-AS1, PICSAR, LINC00334, BX322557.2, ENSG00000288842, COL18A1, COL6A1, FTCD, SPATC1L, ENSG00000228404, AP001469.2, S100B, AP000547.3, TPTEP1, PARP4P3, ANKRD62P1, GAB4, CECR3, CECR2, AC007666.2,
AC016026.2, TUBA8, DGCR5, DGCR2, AC004471.1, ENSG00000231086, ENSG00000286367, AC000068.2, GP1BB, RPL8P5, ARVCF, SCARF2, SLC9A3P2, SERPIND1, AIFM3, ENSG00000285314, MIR649, BCRP2, TMEM191C, ENSG00000284651, RN7SL280P, YPEL1, MPPE1P2, PRAMENP, ENSG00000263366,
ENSG00000232515, ENSG00000237428, IGLV1-40, ENSG00000253889, ZNF280B, IGLV3-32, IGLV3-16, IGLV3-7, ENSG00000211673, IGLJ4, IGLC4, LOC124900476, CHCHD10, MMP11, SLC2A11, AP000350.5, SUSD2, ADORA2A, LRRC75B, KIAA1671-AS1, Z99916.1, CRYBB2, CRYBB2P1, ENSG00000231933, CRYBB1,
MIAT, ENSG00000278404, ENSG00000277941, Z97353.2, ENSG00000236858, LINC01638, ENSG00000230051, ZNRF3-AS1, C22orf31, RHBDD3, EWSR1, NEFH, AC000035.1, AC004882.3, ENSG00000227201, PES1, TCN2, RPL13AP26, OSBP2, AC005005.3, INPP5J, RNU6-1128P, SLC5A1, ENSG00000289873, ENSG00000236054,
SYN3, LARGE1-AS1, HMGXB4, Z82244.2, HMOX1, RASD2, MB, APOL4, ENSG00000288778, Z82215.1, IL2RB, C1QTNF6, ELFN2, MFNG, PDXP-DT, PDXP, ENSG00000278948, AL031587.3, AL031587.4, CBX6, APOBEC3A, APOBEC3D, APOBEC3G, SACK1F, ENSG00000272834,
CHADL, TOB2, ENSG00000289841, ENSG00000184068, SREBF2, WBP2NL, NAGA, Z99716.2, NFAM1, KIAA0930, FBLN1, ENSG00000241990, TAFA5, LOC124905143, MIR3667, BRD1, MLC1, ADM2, KLHDC7B, ACR, AC066595.2, CNTN4, ENSG00000288831, IL5RA, EGOT,
LOC105376944, SSUH2, BRPF1, ENSG00000180385, ENSG00000287964, RPL13AP27, PPARG, MKRN2, TMEM40, AC034198.2, FGD5P1, AC090946.1, AC090953.2, ENSG00000270739, DAZL, ENSG00000236380, ZNF385D-AS1, ENSG00000272282, RBMS3, RBMS3-AS3, ENSG00000199927, LOC124906377, THRAP3P1, LOC124900559, ENSG00000237676,
AC112211.1, ARPP21, AC011816.2, AC097359.3, APRG1, ITGA9, SLC22A14, XYLB, AC092058.1, ENTPD3, LOC105377043, CCK, AC018358.1, KLHL40, CCDC13-AS1, KRABD1-AS1, KRABD1, ENSG00000273291, ENSG00000271192, TCAIM, AC104187.1, KIAA1143, KIF15, CCR9, ENSG00000236930,
ENSG00000226933, ENSG00000288703, ENSG00000283877, ENSG00000206549, ENSG00000226074, ENSG00000284672, MYL3, ENSG00000280173, UCN2, MIR425, CAMKV, IFRD2, HYAL1, HYAL2, RNA5SP131, RNA5SP132, ENSG00000285685, ENSG00000280003, ENSG00000242797, PPP2R5CP, ITIH1, ITIH4-AS1, MIR8064, WNT5A, WNT5A-AS1,
AC121764.1, AC116036.2, FAM3D, ENSG00000239926, PRICKLE2-DT, ADAMTS9, LRIG1, TAFA4, MITF, GPR27, ENSG00000285708, CCDC137P2, AC105265.4, CCDC137P1, AC134508.2, GXYLT2, RNU2-64P, ROBO2, ENSG00000277746, LINC00506, HTR1F, LOC105377198, ARL13B, ENSG00000239614, ENSG00000234629,
LINC00879, AC117473.1, ENSG00000285635, COL8A1, ADGRG7, NFKBIZ, LINC00636, RETNLB, TMPRSS7, C3orf52, CFAP44, TIGIT, ZBTB20-AS4, GAP43, LSAMP, FSTL1, RN7SL172P, ENSG00000287977, CSTA, PARP15, ADCY5, HACD2, ENSG00000239523, MYLK, MUC13,
SLC12A8, RNU6-232P, LOC105374312, ENSG00000284660, ALDH1L1, ALDH1L1-AS2, LOC124909426, KLF15, AC112482.2, ENSG00000289641, ENSG00000290035, LINC01471, MGLL, GATA2, ENSG00000244300, ENSG00000290241, COL6A5, COL6A6, GSTO3P, NUDT16, ENSG00000251614, ENSG00000201827, SLCO2A1, ENSG00000240006, ENSG00000214289,
EPHB1, AC016931.1, AC096992.2, ENSG00000286396, RPL23AP40, LINC01391, PRR23C, LOC124909439, RPL31P21, TPT1P3, RNA5SP144, ENSG00000242440, ENSG00000243347, HLTF, HLTF-AS1, AC093001.2, ENSG00000240216, LINC01214, ENSG00000289086, MRPL42P6, ENSG00000239941, ARHGEF26, ARHGEF26-AS1, MME, ENSG00000230457,
ENSG00000289409, ENSG00000277143, IL12A, C3orf80, IL12A-AS1, ENSG00000244009, ARL14, B3GALNT1, HMGN2P26, RPL21P43, AC007849.1, FNDC3B, NAP1L5P1, ENSG00000237978, KCNMB3, AC084211.1, ENSG00000289859, MAP6D1, ABCC5-AS1, HTR3C, VWA5B2, CHRD, LINC01840, AC107294.1, AC107294.3,
TMEM41A, TMEM41A-DT, MIR548AQ, ENSG00000283390, AHSG, ENSG00000226652, ST6GAL1, BCL6, ENSG00000289331, ENSG00000290021, TPRG1, ENSG00000234076, GMNC, FGF12, ENSG00000214145, ENSG00000288979, AC046143.2, ENSG00000224769, SDHAP2, MUC20, LOC107984010, ENSG00000289747, SDHAP1, ARL8BP1, MELTF,
ENSG00000234136, ENSG00000290937, ZNF595, ENSG00000251535, NEUID, HGFAC, DOK7, MSX1, EVC, WFS1, LINC02481, AC097381.3, HTRA3, LINC02517, GPR78, CPZ, ENSG00000284648, SLC2A9, RAB28, LINC01097, KLF17P2, BST1, FGFBP1, AC104656.1, QDPR,
CLRN2, ENSG00000283219, ENSG00000286046, SLIT2, ENSG00000250039, SOD3, STIM2, STIM2-AS1, LINC02261, PCDH7, LINC01258, AC021860.1, TMEM156, LINC02265, RNU7-74P, MIR4802, NSUN7, AC108050.1, LINC00682, LOC124900697, SHISA3, DCUN1D4, RASL11B, RNU6-310P, LNX1-AS2,
GSX2, ENSG00000272969, CRACD, RNU6-197P, ARL9, SPINK2, IGFBP7, AC111197.1, AC105390.1, ADGRL3, EPHA5, EPHA5-AS1, STAP1, ENSG00000227725, TMPRSS11F, UGT2A3, SLC4A4, GC, ADAMTS3, RASSF6, FAM47E, SOWAHB, LOC101928893, AC112253.1, PAQR3,
ENSG00000249307, NAA11, ANTXR2, KPNA2P1, RPSAP39, PRDM8, RASGEF1B, ENSG00000250826, ENSG00000234568, SCD5, PLAG1P1, ARHGAP24, ABCG2, RNU6-112P, NAP1L5, CCSER1, AC097520.2, ENSG00000248817, GRID2, ENSG00000248511, HPGDS, BMPR1B, ENSG00000249599, ADH4, ENSG00000279913,
LINC01217, RNU6-462P, BANK1, CENPE, ENSG00000248740, TACR3, CXXC4-AS1, TET2, ARHGEF38, ENSG00000250522, NPNT, DKK2-AS2, RNU6-733P, CYP2U1-AS1, COL25A1, COL25A1-DT, MCUB, PLA2G12A, ENPEP, NEUROG2, NEUROG2-AS1, AC106864.1, ENSG00000230671, QRFPR, AC053545.1,
AC108075.1, FAT4, LOC105377411, AC093591.2, AC078850.2, PCDH10, PCDH10-DT, PABPC4L, PCDH18, ENSG00000249661, TBC1D9-AS1, LINC02432, AC097658.3, ANAPC10, ABCE1, ENSG00000285713, LINC02266, MIR7849, TTC29, ENSG00000251482, FHIP1A-DT, LINC02273, AC080078.1, MIR3140, TLR2P1,
ENSG00000250910, ENSG00000250398, GUCY1B1, ENSG00000250622, GASK1B, FNIP2, ENSG00000251162, SMIM31, ENSG00000270960, TRIM60, LOC100420386, MSMO1, TLL1, LOC124900810, ENSG00000289508, LINC02174, ENSG00000288776, HAND2-AS1, ENSG00000289179, MARK2P4, VEGFC, AC108169.1, ENSG00000177822, LOC112268472, AC019193.2,
ENSG00000283355, LINC02363, ENSG00000249096, AC084871.1, UFSP2, CFAP96, TLR3, F11, MTNR1A, ENSG00000272297, FAT1, ENSG00000249742, LINC02434, RNA5SP174, DUX4L8, LOC124900931, ENSG00000288549, LOC124901165, AC126768.3, ENSG00000289075, ICE1-DT, AC010266.1, CFAP90, AC025174.1, LINC01194,
LOC105374655, ENSG00000286970, MARK2P5, MARCHF11, ENSG00000250448, RETREG1-AS1, AC022113.1, RPL36AP21, AC010445.1, TRPC6P9, PURPL, RPL19P11, CDH6, RNU6-1079P, ZFR, ENSG00000250767, IL7R, UGT3A2, RANBP3L, SLC1A3, ENSG00000248461, EGFLAM, EGFLAM-AS1, ENSG00000250629, C7,
ENSG00000248668, AC034222.2, ENSG00000249266, RPL13AP13, ENSG00000249069, ENSG00000280159, PLPP1, ANKRD55, ENSG00000250961, LOC101928505, GAPT, RAB3C, PART1, ENSG00000273701, ENSG00000275634, ENSG00000248846, OCLN, AC008972.1, LINC01332, ENSG00000289535, AC116337.3, SV2C, ENSG00000248127, IQGAP2-AS1, S100Z,
PDE8B, LHFPL2, ENSG00000251675, ENSG00000227087, AC008434.1, ENSG00000251001, RPS23, VCAN, EDIL3, EDIL3-DT, AC008539.1, ENSG00000250705, ENSG00000249514, AC074132.1, ARRDC3, ENSG00000251513, ENSG00000251553, ST8SIA4, ENSG00000289912, TSLP, NREP, KCNN2, CCDC112, LOC105379130, SNCAIP-AS3,
PRDM6-AS1, AC025465.1, ENSG00000242814, LINC02240, ENSG00000248752, RNU6-752P, MARCHF3, PRRC1, FBN2, MIR4633, ADAMTS19, RPL11P2, SOWAHA, RNA5SP192, LEAP2, ENSG00000280104, SKP1, CAMLG, C5orf24, PITX1-AS1, ENSG00000164616, KLHL3, GFRA3, SNORA74D, SLC23A1,
RNU5B-4P, SMIM33, ENSG00000286403, H3P25, AC008667.1, ENSG00000283155, PCDHA11, PCDHAC1, PCDHGA3, PCDHGA7, PCDHGA12, PCDHGC5, ARAP3, FGF1, RPL35AP17, ENSG00000239602, DPYSL3, HTR4, ADRB2, ENSG00000249669, ENSG00000275871, MIR143, ARHGEF37, RNU6-588P, PDGFRB,
CD74, ENSG00000253852, MYOZ3, ENSG00000250309, ZNF300P1, GPX3, SPARC, GEMIN5, ENSG00000253798, ENSG00000290601, AC025437.3, EBF1, LINC02202, AC091820.2, AC008705.2, SPDL1, DOCK2, ENSG00000253269, LCP2, LOC100128059, ENSG00000253348, ENSG00000290019, AC008429.3, ENSG00000289493, RNA5SP200,
AC008663.1, BOD1, ENSG00000253959, C5orf47, DRD1, OR1X1P, ENSG00000289731, ENSG00000290935, SNCB, MIR4281, HK3, ZNF346, AC146507.3, F12, DBN1, DOK3, OR1X5P, ZNF354C, ENSG00000290043, RUFY1-AS1, RPS15AP18, RASGEF1C, GFPT2, SCGB3A1, BTNL8,
RNU6-1036P, SNORD96A, ENSG00000289842, FOXQ1, ENSG00000218027, SERPINB8P1, ENSG00000229282, TUBB2A, ENSG00000288840, TGILR, AL162718.3, ENSG00000260239, CDYL-AS1, FARS2-AS2, ENSG00000279368, AL031123.5, ENSG00000183674, ENSG00000229401, AL358777.1, PAGE4P1, NEDD9, ADTRP, AL022724.2, LINC02530, PHACTR1,
GFOD1, ENSG00000237786, CD83, 5S_rRNA, ENSG00000232947, ENSG00000286631, RNA5SP204, KRT18P38, ID4, ENSG00000260455, ENSG00000289368, KIAA0319, AL160400.1, AL133268.3, ENSG00000262400, SCGN, ENSG00000290217, SLC17A1, SLC17A3, SLC17A2, H2AC11, RPL10P2, CDCA7P1, AL009179.3, GPR89P,
LOC100131289, H2BC16P, H2AC16, LOC124901506, LINC01623, ENSG00000204709, RN7SL471P, OR2B3, OR2H2, MCCD1P1, POLR1H, POLR1HASP, ENSG00000278773, IER3, MUCL3, SFTA2, ENSG00000233529, CDSN, AL662844.3, LINC02571, ENSG00000228432, HLA-B, AL671883.3, MCCD1, LTB,
LST1, ENSG00000285565, ENSG00000244255, MIR6833, ENSG00000196301, ENSG00000204188, MIR3934, IP6K3, ENSG00000271362, LINC01016, KRT18P9, SPDEF, FANCE, MIR5690, SRPK1, BRPF3, ENSG00000246982, RNU1-88P, PI16, CCDC167, ENSG00000229559, MIR4462, MDGA1, GLO1, DAAM2,
MOCS1, ENSG00000237947, TREML1, ENSG00000290034, RNU6-643P, PRICKLE4, GNMT, MRPL2, ENSG00000219222, DLK2, AL157371.1, LINC02537, AL109615.4, ENSG00000237530, ENSG00000271857, ENSG00000261080, CLIC5, ENPP4, AL035701.1, ENPP5, RCAN2, RCAN2-DT, TDRD6, TDRD6-AS1, CYP2AC1P,
RHAG, NPM1P36, ENSG00000218617, ENSG00000227706, AL713998.4, AL646090.2, ENSG00000237643, FAM135A, FAM135A-AS1, KCNQ5, MIR4282, ENSG00000235174, MTO1, CD109, CD109-AS1, ENSG00000285401, LINC02542, SNAP91, MRAP2, ENSG00000287294, LOC100421093, ENSG00000217776, ENSG00000215477, SPACA1, AL136096.1,
PM20D2, PM20D2-AS1, GABRR1, ANKRD6, ENSG00000226455, FUT9, FUT9-DT, FHL5, POU3F2, LOC105377918, RNU6-1106P, POPDC1, POPDC1-AS1, PRDM1, U4, CRYBG1, AL356859.1, BEND3, SEC63, OSTM1-AS1, NR2E1, ENSG00000230290, CCDC162P, RNY3P11, LOC105377940,
ENSG00000229276, CCN6, ENSG00000237234, ENSG00000226440, ENSG00000281613, LOC124901497, ENSG00000289925, TSPYL1, ENSG00000285446, ENSG00000234117, TRAPPC3L, CALHM5, RSPH4A, RFX6, VGLL2, ASF1A, LOC124901391, HEY2-AS1, ENSG00000226149, ENSG00000280155, EYA4, AL355881.1, LINC01010, LINC03002, LOC124901405,
MYB, LOC124901407, COX5BP2, OLIG3, ENSG00000274594, LINC01625, ENSG00000288714, ENSG00000257065, ENSG00000288551, ADGB, LUADT1, AL445123.1, ENSG00000236591, AL031056.1, GINM1, RAET1E, ENSG00000285991, ULBP3, PPP1R14C, LOC124901527, RNU6-813P, RGS17, IPCEF1, ENSG00000275419, RNU6-824P,
U8, SYTL3, OSTCP1, ENSG00000213076, SLC22A3, LOC112267969, AL139393.2, AL031121.3, ENSG00000112541, LINC00602, AL627443.3, ENSG00000280057, LINC02519, AL031259.1, FAM157D, LINC03014, LINC03015, FAM20C, AC093627.3, LOC105375118, PDGFA, SUN1, MICALL2, AC102953.2, LOC105375303,
MIR4655, LOC107986760, ENSG00000288792, PFDN4P1, CARD11, AC092428.1, RBAKDN, WIPI2, ENSG00000188365, AC093620.1, ENSG00000273084, RNF216-IT1, ZNF853, AC006042.1, AC007128.2, LOC105375166, AC073333.1, AGR2, ENSG00000236318, LINC02889, MIR1302-6, ENSG00000223866, RPL23P8, LINC01162, STEAP1B-AS1,
IL6, IL6-AS1, GPNMB, ENSG00000289109, ENSG00000290106, LINC03095, HOXA3, AC004080.4, ENSG00000278592, AC004080.2, AC004080.17, ENSG00000286478, AC004549.1, SCRN1, TRPC6P10, RN7SL132P, NPSR1-AS1, LINC03013, AOAH, TRGJP, TARP, TRGV9, TRGV8, TRGV5, TRGV3,
TRGV2, RN7SL496P, LINC01448, BLVRA, AEBP1, CAMK2B, NPC1L1, TMED4, AC004938.2, AC004847.1, SNORA9, NACAD, AC073968.2, ELK1P1, IGFBP3, AC004870.4, TNS3, LINC01447, AC020743.2, DDC, GRB10, LINC01446, ENSG00000218586, EGFR-AS1, ENSG00000223475,
PHKG1, ENSG00000223559, ZNF716, LOC105375344, CALN1, TBL2, RN7SL265P, METTL27, ENSG00000279005, GTF2IRD2B, NSUN5P1, UPK3B, RPL13AP17, MAGI2, GNAI1, AC003988.1, AC005008.2, SEMA3E, SEMA3A, RPL7P30, ABCB1, ENSG00000228928, SAMD9L, MIR4652, ENSG00000278388,
ENSG00000219807, PON3, ENSG00000290101, PDK4, ENSG00000231170, RPL21P74, DLX5, BHLHA15, BRI3, OR2AE1, LOC100128334, TAF6, CNPY4, MIR4658, CASTOR3P, AC092849.3, ENSG00000225807, ENSG00000289886, ENSG00000184414, LRCH4, TFR2, EPO, EPHB4, TRIP6, MIR6875,
AC254629.1, CLDN15, RASA4, FAM185A, AC105052.5, LRRC17, NFE4, ENSG00000224415, ENSG00000236848, ENSG00000289956, ENSG00000280439, LARP1BP2, AC005050.3, AC004917.1, ENSG00000287011, RNA5SP237, TMEM168, ENSG00000279288, TFEC, ENSG00000287829, ENSG00000278482, ANKRD7, LINC02476, KCND2, TSPAN12,
FEZF1, FEZF1-AS1, ENSG00000289345, ARF5, MIR129-1, PRRT4, RNU7-54P, ENSG00000273270, ENSG00000242588, ATP6V1F, FLNC-AS1, KCP, MIR182, CPA1, LOC729998, MIR3654, CALD1, TMEM140, AC083862.2, ENSG00000276067, ENSG00000271414, SLC13A4, LOC105375523, AC078842.1, CREB3L2-AS1,
SVOPL, TMEM213, FMC1, FMC1-LUC7L2, TBXAS1, HIPK2, ENSG00000241661, DENND2A, ENSG00000285904, DENND11, OR9A4, TRBV8-1, TRBV7-3, TRBV5-3, TRBV12-5, TRBV27, ENSG00000288882, AC245427.1, KEL, EPHA1, ENSG00000239719, ENSG00000288997, SSPOP, LINC00996, GIMAP8,
GIMAP1, GIMAP1-GIMAP5, AOC1, ENSG00000289052, NOS3, MIR3907, RN7SL845P, AC006348.1, ENSG00000236408, ENSG00000214106, ENSG00000217825, AC099552.5, INSIG1, INSIG1-DT, LOC105375594, CNPY1, AC008060.2, LOC124901789, ENSG00000229365, LOC101927914, ENSG00000288985, AF067845.5, AC100810.3, MIR596, LOC105377779,
AC018398.1, ENSG00000250752, FAM66B, LINC02950, AC087269.3, MFHAS1, ENSG00000254091, GATA4, FAM86B1, AC145124.1, LINC03019, ENSG00000253257, ENSG00000254054, ENSG00000271654, AC025062.3, ENSG00000283402, LOC124900256, LOC100128993, AC068880.3, LPL, XPO7, PIWIL2, ENSG00000254064, PDLIM2, ENSG00000248235,
AC105046.1, ENSG00000253125, LOC254896, ENSG00000284956, AC100861.2, R3HCC1, ENSG00000254002, AC107373.2, NEFL, ENSG00000253290, ENSG00000253615, LINC00589, RN7SL621P, ENSG00000253569, LOC124906685, AC124067.1, AC124067.2, ENSG00000254111, RNU6-607P, ADGRA2, AP006545.3, FGFR1, LINC03042, AC016813.1, AC067817.1,
ADAM3A, ENSG00000254067, AC007991.2, NKX6-3, ENSG00000289921, ANK1, ENSG00000289514, PLAT, AC090739.1, AC103843.1, ASNSP1, RNA5SP531, ENSG00000279881, LINC02947, ENSG00000253688, ENSG00000233858, ENSG00000253455, ENSG00000253702, AC044893.2, ENSG00000254314, ALKAL1, LINC02984, XKR4, XKR4-AS1, SDR16C5,
PENK, PENK-AS1, LINC00968, LINC01606, AC104051.1, TOX-DT, TOX, CLVS1, NARS1P2, GGH, TTPA, BHLHE22-AS1, CYP7B1, AC104232.3, PDE7A, ENSG00000272192, DNAJC5B, ENSG00000285655, ADHFE1, ENSG00000285791, AC009879.4, TCF24, MSC-AS1, MSC, KCNB2,
ENSG00000253784, SBSPON, STAU2-AS1, ENSG00000253383, ENSG00000254105, PI15, CRISPLD1, ZFHX4, AC062004.1, LOC124902076, LOC124901966, TPD52, ENSG00000276418, MIR5708, RPS5P5, LOC105375924, ENSG00000280193, AC060765.1, CA1, DCAF4L2, AC037450.1, MMP16, ENSG00000253553, LOC105375635, MIR4661,
RUNX1T1, ENSG00000268080, CIBAR1, AC010834.1, AC084346.1, CDH17, GEM, CFAP418-AS1, GDF6, UQCRB, UQCRB-AS1, ENSG00000253105, SDC2, ERICH5, RPL19P14, OSR2, ENSG00000253912, GAPDHP62, RNU4-83P, LOC100419977, AP001330.1, NACA4P, ENSG00000253633, ENSG00000250929, AC025370.1,
FZD6, ZFPM2, AP000428.1, TMEM74, LINC01608, CSMD3, AC055788.1, LOC105375713, CCN3, ENPP2, ENSG00000245330, AC068413.1, LOC124902013, ENSG00000243498, RNU6-628P, AC090193.1, TMEM65, SQLE, SQLE-DT, ENSG00000278324, MIR1205, MIR1208, AC100822.1, MIR3686, LOC124902027,
TMEM71, ENSG00000289316, ENSG00000289906, AC105180.1, KHDRBS3, AC040914.1, AC107375.1, ENSG00000279766, ENSG00000280035, ENSG00000254197, LINC01300, ENSG00000247317, ENSG00000291308, NRBP2, KIFC2, FOXH1, AC084125.3, ENSG00000255530, DMRT2, SLC1A1, CD274, PDCD1LG2, PTPRD-AS1, RPL7AP47, AL137017.1,
BNC2-AS1, BNC2, CNTLN, MIR3152, AL391834.1, ACER2, AL391834.3, AL591222.1, HACD4, IFNA13, AL353732.1, TUBB8P1, AL589642.2, GALT, ENSG00000258728, CCL27, AL589645.1, ENSG00000279489, LOC101926948, TMEM8B, HINT2, LINC01627, AL513165.1, ENSG00000233111, SLC25A51,
ADGRF5P1, ZNF658, ANKRD20A1, TJP2, MAMDC2-AS1, ALDH1A1, RORB, ENSG00000224825, ENSG00000278040, GNA14, TLE1-DT, RNU6-1035P, AL499602.1, NTRK2, ENSG00000288903, LOC112268032, ENSG00000237747, LINC02843, S1PR3, ENSG00000233081, PRSS47P, ASPN, MIR4291, ENSG00000232063, PCAT7,
AL354861.2, AL354861.3, ENSG00000237212, LOC112268039, AL133477.2, AL589843.1, ENSG00000159712, ENSG00000235494, AL590705.1, ENSG00000254483, SUGT1P4-STRA6LP, HEMGN, TMEFF1, PLPPR1, ALDOB, GRIN3A, ENSG00000279609, ENSG00000226825, PPIAP88, SVEP1, MUSK, ZNF483, PTGR1, ENSG00000250068, ENSG00000271631,
ENSG00000285115, FAM225B, BSPRY, ENSG00000282897, AMBP, COL27A1, TNC, AL691420.1, ENSG00000270917, GSN-AS1, DAB2IP, AL162424.1, AL359636.2, DENND1A, LHX2, AC006450.1, NR5A1, MIR181A2HG, OLFML2A, SCAI, RN7SL30P, PBX3, AL589923.1, LOC124902337, AL356309.2,
AL356309.1, ST6GALNAC6-1, ST6GALNAC4, PIP5KL1, DNM1, NUP188, DOLK, ENSG00000224307, LOC105376292, ENSG00000234789, PTGES, AL158207.2, GPRACR, ASS1, ENSG00000289933, ENSG00000288727, AL358781.1, POMT1, RAPGEF1, GBGT1, ENSG00000285245, ABO, FAM163B, BRD3, AL669970.2,
ENSG00000279935, LINC02907, KCNT1, INPP5E, EGFL7, SNHG7, MAMDC4, PTGDS, ENSG00000284341, GRIN1, SLC34A3, ENSG00000290585, PPP2R3B, AL732314.6, CRLF2, CSF2RA, P2RY8, ARSF, ENSG00000228459, NLGN4X, TMSB4X, GLRA2, ASB9, PIR, CA5B,
LOC100132857, TXLNG, ENSG00000222736, SCML2, AL807740.1, SUPT20HL2, SNRPEP9, MIR6134, MAGEB1, NR0B1, ENSG00000233928, AL591378.1, TMEM47, LOC100420325, FTH1P29, XK, CYBB, TSPAN7, AF241728.1, MID1IP1, ENSG00000238123, AL592164.2, ENSG00000289122, LINC03053, ENSG00000237661,
CASK, ENSG00000287223, ENSG00000237206, AL023574.1, DUSP21, ENSG00000270069, ENSG00000236751, CFP, KCND1, RNU4-52P, SYP-AS1, ENSG00000213856, SHROOM4, TSPYL2, FGD1, SPIN2A, FAAH2, AMER1, AL356317.2, ZC3H12B, ENSG00000228158, AL034397.2, MIR223HG, MIR223, AR,
OTUD6A, DGAT2L6, DLG3-AS1, FOXO4, LOC107985688, GJB1, ZMYM3, CXCR3, PHKA1, ENSG00000224430, SLC16A2, NEXMIF, MAGT1, UBE2V1P7, MIR4328, ITM2A, ZNF711, SATL1, NDUFA5P7, DACH2, KLHL4, LOC124905233, DIAPH2-AS1, SRPX2, AL035427.1,
AL035427.2, NXF3, BEX4, TCEAL4, SERPINA7, RIPPLY1, CLDN2, PRPS1, RTL9, CT83, KLHL13, ENSG00000289864, ENSG00000237025, TENM1, ENSG00000232599, TEX13C, SASH3, ENSG00000238188, IGSF1, LOC124905218, ENSG00000241418, HS6ST2, SMIM10L2B, SMIM10L2A, ENSG00000231513,
FHL1, HTATSF1, VGLL1, LINC00892, CD40LG, ENSG00000237584, FGF13-AS1, MAGEC3, MAGEC1, MAGEC2, ENSG00000274579, L29074.1, FMR1NB, ENSG00000223377, ENSG00000228833, CD99L2, ENSG00000270916, KC877982.1, PASD1, CCNQ, SLC6A8, ENSG00000232725, L1CAM, L1CAM-AS1, AVPR2,
AC245140.1, EMD, LAGE3, GAB3, F8, VBP1, GYG2P1, ENSG00000114374, NLGN4Y, TTTY14, KDM5D, KDM5D-DT

Transcription factor: ELF1 (E74 like ETS transcription factor 1)
